substantia nigra development
Mus musculus, Gene Ontology annotations

The progression of the substantia nigra over time from its initial formation until its mature state. The substantia nigra is the layer of gray substance that separates the posterior parts of the cerebral peduncles (tegmentum mesencephali) from the anterior parts; it normally includes a posterior compact part with many pigmented cells (pars compacta) and an anterior reticular part whose cells contain little pigment (pars reticularis).

Identifier: GO:0021762
Parent terms: is a neural nucleus development; part of midbrain development
Aspect: biological process
Evidence codes: IMP mutant phenotype

Genes annotated directly (2):
- Fgfr3 (fibroblast growth factor receptor 3): acts upstream of or within, IMP (results in development of substantia nigra) PMID:17234579
- Fgf2 (fibroblast growth factor 2): acts upstream of or within, IMP (results in development of substantia nigra) PMID:17234579
